# Proteasome alpha-subunit, N-terminal domain

Organism: Homo sapiens
Source: Harmonizome dataset InterPro Predicted Protein Domain Annotations
Set type: protein domain
Association: protein-protein domain associations by sequence similarity to domain signatures
Measurement: association by computational motif search

Genes (8):
PSMA1 PSMA2 PSMA3 PSMA4 PSMA5 PSMA6 PSMA7 PSMA8

Link: https://www.ebi.ac.uk/interpro/entry/IPR000426
